Set: PMC4580636-pone.0138782.s006.xlsx-Sheet1-Table S4 Shared Down-Regulated And Up-Regulated Genes In CBF AML Vs Those With Normal Karyotype NK
Species: Homo sapiens
Database: Enrichr library Rummagene signatures
Study: PMC4580636
Set type: gene sets mined from supplementary tables of open-access papers
Resource: https://rummagene.com/

Labelled up (61):
- FUT7 (fucosyltransferase 7)
- COL3A1 (collagen type III alpha 1 chain)
- HOXA7 (homeobox A7)
- MED12L (mediator complex subunit 12L)
- LAT2 (linker for activation of T cells family member 2)
- SEL1L3 (SEL1L family member 3)
- UGGT2 (UDP-glucose glycoprotein glucosyltransferase 2)
- GAS2L3 (growth arrest specific 2 like 3)
- PLXNC1 (plexin C1)
- ST3GAL4 (ST3 beta-galactoside alpha-2,3-sialyltransferase 4)
- OLFML2B (olfactomedin like 2B)
- CMTM4 (CKLF like MARVEL transmembrane domain containing 4)
- NRG4 (neuregulin 4)
- SLC22A15 (solute carrier family 22 member 15)
- ASRGL1 (asparaginase and isoaspartyl peptidase 1)
- PRR33 (proline rich 33)
- CIBAR1 (CBY1 interacting BAR domain containing 1)
- RMND5B (required for meiotic nuclear division 5 homolog B)
- CCL23 (C-C motif chemokine ligand 23)
- CAVIN2 (caveolae associated protein 2)
- AIG1 (androgen induced 1)
- HOXA10 (homeobox A10)
- LAMP5 (lysosome associated membrane protein 5)
- HOXA5 (homeobox A5)
- CYP7B1 (cytochrome P450 family 7 subfamily B member 1)
- HOXB7 (homeobox B7)
- MSI2 (musashi RNA binding protein 2)
- HSH2D (hematopoietic SH2 domain containing)
- HOXA2 (homeobox A2)
- CCL15 (C-C motif chemokine ligand 15)
- HOXB6 (homeobox B6)
- BAHCC1 (BAH domain and coiled-coil containing 1)
- REEP6 (receptor accessory protein 6)
- HBE1 (hemoglobin subunit epsilon 1)
- PRKCZ (protein kinase C zeta)
- HOXB8 (homeobox B8)
- CYYR1 (cysteine and tyrosine rich 1)
- PRDM16 (PR/SET domain 16)
- CCDC102A (coiled-coil domain containing 102A)
- HOXA9 (homeobox A9)
- TMEM229B (transmembrane protein 229B)
- HOXB5 (homeobox B5)
- CEL (carboxyl ester lipase)
- RECK (reversion inducing cysteine rich protein with kazal motifs)
- HOXA4 (homeobox A4)
- HOXA11 (homeobox A11)
- ASCL2 (achaete-scute family bHLH transcription factor 2)
- SLC46A3 (solute carrier family 46 member 3)
- CAT (catalase)
- MPP7 (MAGUK p55 scaffold protein 7)
- SLC40A1 (solute carrier family 40 member 1)
- CPNE8 (copine 8)
- HOXA6 (homeobox A6)
- NAV3 (neuron navigator 3)
- NKX2-3 (NK2 homeobox 3)
- SRGAP3 (SLIT-ROBO Rho GTPase activating protein 3)
- HOXA3 (homeobox A3)
- TSPAN32 (tetraspanin 32)
- CLIP2 (CAP-Gly domain containing linker protein 2)
- ADCY7 (adenylate cyclase 7)
- OCLN (occludin)
